Gene set: abnormality of the line of schwalbe
Species: Homo sapiens
Database: Harmonizome dataset HPO Gene-Disease Associations
Description: An abnormality of the line of Schwalbe. (Human Phenotype Ontology, HP_0008048)
Link: http://compbio.charite.de/hpoweb/showterm?id=HP:0008048
Set type: phenotype
Association: gene-phenotype associations by mapping disease genes to disease phenotypes
Measurement: association by data aggregation

Genes (31):
- JAG1 (jagged canonical Notch ligand 1)
- PEX12 (peroxisomal biogenesis factor 12)
- HCCS (holocytochrome c synthase)
- PTEN (phosphatase and tensin homolog)
- LIMK1 (LIM domain kinase 1)
- COX7B (cytochrome c oxidase subunit 7B)
- PEX26 (peroxisomal biogenesis factor 26)
- FOXC1 (forkhead box C1)
- TBX1 (T-box transcription factor 1)
- PEX11B (peroxisomal biogenesis factor 11 beta)
- PEX6 (peroxisomal biogenesis factor 6)
- BAZ1B (bromodomain adjacent to zinc finger domain 1B)
- GTF2I (general transcription factor IIi)
- CLIP2 (CAP-Gly domain containing linker protein 2)
- TBL2 (transducin beta like 2)
- YAP1 (Yes1 associated transcriptional regulator)
- PEX19 (peroxisomal biogenesis factor 19)
- PEX1 (peroxisomal biogenesis factor 1)
- PEX2 (peroxisomal biogenesis factor 2)
- PEX13 (peroxisomal biogenesis factor 13)
- PITX2 (paired like homeodomain 2)
- RFC2 (replication factor C subunit 2)
- SLC38A8 (solute carrier family 38 member 8)
- PIK3R1 (phosphoinositide-3-kinase regulatory subunit 1)
- GTF2IRD1 (GTF2I repeat domain containing 1)
- PEX3 (peroxisomal biogenesis factor 3)
- PEX16 (peroxisomal biogenesis factor 16)
- PEX10 (peroxisomal biogenesis factor 10)
- PEX14 (peroxisomal biogenesis factor 14)
- ELN (elastin)
- PEX5 (peroxisomal biogenesis factor 5)
